# renal tubular acidosis

Organism: Rattus norvegicus
Source: Alliance of Genome Resources disease annotations
Evidence codes: IEA electronic annotation; IEP expression pattern

A renal tubular transport disease characterized by the accumulation of metabolically produced acids with elevated plasma chloride, hyperchloremic metabolic acidosis.

Associated genes (18):
- Atp6v0a1 (ATPase H+ transporting V0 subunit a1): implicated via orthology, IEA based on VPH1 (Sce)
- Atp6v0a4 (ATPase H+ transporting V0 subunit a4): implicated via orthology, IEA based on ATP6V0A4 (Hsa); IEA based on Atp6v0a4 (Mmu), VPH1 (Sce)
- Atp6v1b1 (ATPase H+ transporting V1 subunit B1): implicated via orthology, IEA based on ATP6V1B1 (Hsa); IEA based on VMA2 (Sce)
- Atp6v1b2 (ATPase H+ transporting V1 subunit B2): implicated via orthology, IEA based on VMA2 (Sce)
- Ctsb (cathepsin B): marker, IEP PMID:7873730
- Cyp11b2 (cytochrome P450, family 11, subfamily b, polypeptide 2): marker, IEP PMID:16495212
- Rhcg (Rh family, C glycoprotein): implicated via orthology, IEA based on MEP2 (Sce)
- Slc4a1 (solute carrier family 4 member 1 (Diego blood group)): marker, IEP PMID:10600930 | implicated via orthology, IEA based on BOR1 (Sce), SLC4A1 (Hsa), Slc4a1 (Mmu)
- Slc4a10 (solute carrier family 4 member 10): implicated via orthology, IEA based on BOR1 (Sce)
- Slc4a11 (solute carrier family 4 member 11): implicated via orthology, IEA based on BOR1 (Sce)
- Slc4a2 (solute carrier family 4 member 2): implicated via orthology, IEA based on BOR1 (Sce)
- Slc4a3 (solute carrier family 4 member 3): implicated via orthology, IEA based on BOR1 (Sce)
- Slc4a4 (solute carrier family 4 member 4): implicated via orthology, IEA based on SLC4A4 (Hsa); IEA based on BOR1 (Sce), Slc4a4 (Mmu)
- Slc4a5 (solute carrier family 4 member 5): implicated via orthology, IEA based on BOR1 (Sce)
- Slc4a7 (solute carrier family 4 member 7): implicated via orthology, IEA based on BOR1 (Sce)
- Slc4a8 (solute carrier family 4 member 8): implicated via orthology, IEA based on BOR1 (Sce)
- Slc4a9 (solute carrier family 4 member 9): implicated via orthology, IEA based on BOR1 (Sce)
- Tcirg1 (T-cell immune regulator 1, ATPase H+ transporting V0 subunit A3): implicated via orthology, IEA based on VPH1 (Sce)

Further genes annotated to more specific terms (1):
- Ca2 (carbonic anhydrase 2)

Identifier: DOID:14219
Parent terms: is a renal tubular transport disease; is a Acidoses
Child terms with annotated genes: proximal renal tubular acidosis (1); autosomal recessive osteopetrosis 3 (1); Distal Renal Tubular Acidosis (1)
